PD070351
Homo sapiens, Probes & Drugs

Targets (23):
- DYRK1A (dual specificity tyrosine phosphorylation regulated kinase 1A): biochemical pActivity 5.6
- FLT4 (fms related receptor tyrosine kinase 4): biochemical pActivity 6.1
- STK3 (serine/threonine kinase 3): biochemical pActivity 6.0
- CDK1 (cyclin dependent kinase 1): biochemical pActivity 5.5
- CHEK1 (checkpoint kinase 1): biochemical pActivity 5.1
- GSK3A (glycogen synthase kinase 3 alpha): biochemical pActivity 7.3
- LCK (LCK proto-oncogene, Src family tyrosine kinase): biochemical pActivity 5.6
- CSF1R (colony stimulating factor 1 receptor): biochemical pActivity 5.7
- GSK3B (glycogen synthase kinase 3 beta): biochemical pActivity 7.1
- PLK4 (polo like kinase 4): biochemical pActivity 6.4
- PIM1 (Pim-1 proto-oncogene, serine/threonine kinase): biochemical pActivity 6.0
- CDK2 (cyclin dependent kinase 2): biochemical pActivity 6.4
- NTRK1 (neurotrophic receptor tyrosine kinase 1): biochemical pActivity 5.8
- CSNK1D (casein kinase 1 delta): biochemical pActivity 5.3
- KDR (kinase insert domain receptor): biochemical pActivity 5.7
- RPS6KB1 (ribosomal protein S6 kinase B1): biochemical pActivity 6.2
- CDK5 (cyclin dependent kinase 5): biochemical pActivity 6.1
- MARK3 (microtubule affinity regulating kinase 3): biochemical pActivity 5.5
- PRKAA1 (protein kinase AMP-activated catalytic subunit alpha 1): biochemical pActivity 5.5
- PRKD2 (protein kinase D2): biochemical pActivity 5.3
- MAPKAPK2 (MAPK activated protein kinase 2): biochemical pActivity 5.5
- AURKA (aurora kinase A): biochemical pActivity 6.2
- AURKB (aurora kinase B): biochemical pActivity 5.3
